GO term: regulation of inflammatory response to wounding
Species: Homo sapiens
Database: Gene Ontology annotations
Description: Any process that modulates the frequency, rate or extent of the inflammatory response to wounding.
Identifier: GO:0106014
Parent terms: is a regulation of inflammatory response; is a regulation of response to wounding
Regulates: regulates inflammatory response to wounding
Child terms with annotated genes: negative regulation of inflammatory response to wounding (11); positive regulation of inflammatory response to wounding (4)
Aspect: biological process
Evidence codes: IEA electronic annotation; ISS sequence or structural similarity

Genes annotated directly (1):
- ALOX5 (arachidonate 5-lipoxygenase): involved in, ISS; IEA

Further genes annotated to more specific terms (13):
CD24 DSG2 EXTL3 GIT1 GRN IL17A IL33 MDK MIR21 PTPN6 REG3A SIGLEC10 STAT3
